protein localization to Golgi apparatus
Nakaseomyces glabratus CBS 138, Gene Ontology annotations

A process in which a protein is transported to, or maintained in, a location within the Golgi apparatus.

Identifier: GO:0034067
Synonyms: protein localisation in Golgi apparatus; protein localization in Golgi apparatus
Parent terms: is a protein localization to organelle
Aspect: biological process
Evidence codes: IEA electronic annotation

Genes annotated directly (1):
- CAGL0A02926g: acts upstream of or within, IEA
